YY1 (part 2 of 2)
Homo sapiens, Harmonizome dataset JASPAR Predicted Transcription Factor Targets

YY1 transcription factor. YY1 is a ubiquitously distributed transcription factor belonging to the GLI-Kruppel class of zinc finger proteins. The protein is involved in repressing and activating a diverse number of promoters. YY1 may direct histone deacetylases and histone acetyltransferases to a promoter in order to activate or repress the promoter, thus implicating histone modification in the function of YY1. [provided by RefSeq, Jul 2008] (NCBI Entrez Gene Database, 7528)

Link: http://www.ncbi.nlm.nih.gov/gene/7528
Set type: transcription factor
Association: target gene-transcription factor associations predicted using known transcription factor binding site motifs
Measurement: association by computational motif search

Genes, continued:
MIR190A, MIR1913, MIR198, MIR204, MIR205, MIR21, MIR2117, MIR214, MIR2276, MIR23C, MIR24-2, MIR25, MIR2861, MIR2909, MIR299, MIR29B2, MIR300, MIR30D, MIR3126, MIR3130-1, MIR3136, MIR3142, MIR3146, MIR3153, MIR3156-1,
MIR3156-2, MIR3156-3, MIR3184, MIR3190, MIR3197, MIR3200, MIR320C2, MIR323A, MIR323B, MIR326, MIR328, MIR331, MIR34C, MIR362, MIR3622B, MIR3646, MIR3648-1, MIR3656, MIR3659, MIR3661, MIR3678, MIR3679, MIR3685, MIR3687-1, MIR3688-1,
MIR3691, MIR371A, MIR374A, MIR376B, MIR384, MIR3910-1, MIR3912, MIR3913-1, MIR3926-1, MIR3945, MIR4256, MIR4263, MIR4278, MIR4282, MIR4285, MIR4291, MIR4297, MIR4299, MIR431, MIR4315-1, MIR4315-2, MIR4316, MIR432, MIR4324, MIR449C,
MIR450A2, MIR483, MIR487B, MIR492, MIR510, MIR512-1, MIR512-2, MIR517B, MIR518A1, MIR518B, MIR520D, MIR525, MIR539, MIR543, MIR548A1, MIR548A2, MIR548F1, MIR548F3, MIR548I2, MIR548I3, MIR548Q, MIR548Z, MIR551B, MIR567, MIR574,
MIR581, MIR585, MIR597, MIR608, MIR610, MIR612, MIR614, MIR629, MIR645, MIR654, MIR661, MIR662, MIR675, MIR708, MIR770, MIR802, MIR874, MIR877, MIR892A, MIR921, MIR941-2, MIR941-3, MIR99A, MIRLET7C, MIRLET7G,
MIRLET7I, MIS18A, MITF, MKKS, MKRN3, MKX, MLF1, MLF2, MLH1, MLKL, MLLT10, MLPH, MMAA, MMAB, MMD2, MMEL1, MMP10, MMP13, MMP25, MMP3, MMP8, MMP9, MMRN1, MMS22L, MNAT1,
MNT, MOB2, MOBP, MON1A, MON1B, MORC1, MORF4L1, MORN4, MORN5, MOS, MOSPD2, MOSPD3, MOV10, MOV10L1, MOXD1, MOXD2P, MPC2, MPEG1, MPHOSPH10, MPP3, MPP4, MPPED1, MPPED2, MPRIP, MPV17L2,
MPZL3, MRAP, MRAP2, MRAS, MRC1, MREG, MRGPRE, MRGPRF, MRGPRX2, MROH7, MROH9, MRPL10, MRPL13, MRPL17, MRPL18, MRPL2, MRPL22, MRPL28, MRPL33, MRPL35, MRPL42P5, MRPL49, MRPL51, MRPL54, MRPS14,
MRPS18C, MRPS24, MRPS30, MRPS5, MRTFB, MS4A1, MS4A14, MS4A4A, MSANTD2, MSANTD3, MSC, MSI1, MSI2, MSL2, MSL3, MSL3B, MSLN, MSR1, MSRA, MSRB3, MST1, MST1P2, MSTN, MSTO1, MT1A,
MT1B, MT1DP, MTA1, MTCH2, MTCL3, MTF1, MTFR1, MTFR1L, MTG2, MTHFD1, MTHFSD, MTIF3, MTMR14, MTMR3, MTMR6, MTMR8, MTPAP, MTRF1L, MTRFR, MTRNR2L4, MTRNR2L7, MTTP, MTURN, MTUS1, MTUS2,
MUC1, MUC22, MUC7, MUCL3, MUTYH, MVB12A, MVB12B, MVK, MXD1, MXI1, MXRA7, MXRA8, MYADM, MYBBP1A, MYBPC2, MYBPHL, MYCL, MYCT1, MYD88, MYH1, MYH10, MYH13, MYH16, MYH2, MYH7,
MYL1, MYL12B, MYL7, MYLK, MYLK4, MYNN, MYO16, MYO1C, MYO3B, MYO5B, MYO5C, MYO9A, MYO9B, MYOCD, MYOM1, MYOZ2, MYPN, MYRF, MZT1, MZT2B, N4BP1, N4BP2L2-IT2, N4BP3, NAA11, NAA15,
NAA20, NAA25, NAA30, NAALAD2, NAALADL1, NABP1, NACAD, NADK, NAF1, NAIF1, NAIP, NANOG, NANOGNB, NAP1L1, NAP1L2, NAP1L3, NAPA, NAPG, NAPSB, NAT14, NAT2, NAT9, NATD1, NAV2, NAV3,
NBAS, NBL1, NBN, NBPF14, NBPF15, NBPF9, NBR1, NCALD, NCAN, NCBP1, NCK1, NCKIPSD, NCOA1, NCOR1, NCOR2, NCR2, NCR3, NCR3LG1, NCSTN, NDC1, NDOR1, NDP, NDST2, NDST4, NDUFA11,
NDUFA8, NDUFAB1, NDUFAF4, NDUFAF8, NDUFB2, NDUFB4, NDUFB9, NDUFS1, NDUFS4, NDUFV2, NEB, NECAB2, NEDD1, NEDD4, NEFH, NEFL, NEIL2, NEK11, NEK2, NEK3, NEK6, NELFA, NELFB, NELL2, NEMP1,
NEU1, NEURL1B, NEURL4, NEUROD6, NF1, NFASC, NFATC1, NFATC2IP, NFE2L1, NFE2L3, NFIA, NFIB, NFKB1, NFKB2, NFKBIB, NFKBIL1, NFKBIZ, NFX1, NFYA, NFYC, NGEF, NHSL1-AS1, NIBAN2, NIBAN3, NIF3L1,
NINJ2, NIP7, NIPA1, NIPAL1, NIPAL3, NIPSNAP2, NIT1, NKAIN3, NKIRAS2, NKX2-5, NKX6-1, NKX6-2, NLGN4X, NLGN4Y, NLRC4, NLRP3, NLRX1, NMBR, NME2, NME3, NMS, NMT1, NMUR1, NNT, NOAZFP,
NOC4L, NOG, NOL11, NOL4, NOL6, NOL9, NOP10, NOP14-AS1, NOP56, NOPCHAP1, NOS3, NOX1, NPAS3, NPBWR2, NPC1L1, NPFFR1, NPFFR2, NPHP1, NPHS2, NPL, NPNT, NPPC, NPRL3, NPS, NPTN,
NPVF, NPW, NR1D2, NR2C2AP, NR3C1, NR4A1, NR4A2, NR4A3, NR5A1, NR5A2, NR6A1, NRAP, NRAS, NRBP2, NRCAM, NRDC, NRF1, NRG1, NRG3, NRG4, NRIP1, NRIP2, NRM, NRSN2, NRXN1,
NSD1, NSD2, NSFL1C, NSL1, NSMAF, NSMCE1, NSMF, NSUN2, NT5C3A, NT5DC1, NT5DC2, NT5M, NTN5, NTNG2, NTPCR, NTRK3, NUBPL, NUDC, NUDCD2, NUDCD3, NUDT1, NUDT11, NUDT15, NUDT16L2P, NUDT18,
NUDT21, NUDT4B, NUDT5, NUDT6, NUP160, NUP205, NUP214, NUP35, NUP50, NUP58, NUP62, NUP98, NUPR1, NXF5, NXPE2, NYAP2, OBP2A, OCIAD2, OCLM, OCLN, OCM, OCRL, ODAD2, ODAD4, ODAM,
ODF2, ODF2L, OGDH, OGDHL, OGFOD3, OLFM1, OLFM3, OLR1, OMA1, OMG, OOSP2, OPA3, OPHN1, OPLAH, OPN1LW, OPN1MW, OPN1MW2, OPRD1, OPRL1, OPRM1, OPTC, OR10A3, OR10C1, OR10G3, OR10H1,
OR10H5, OR10J3, OR10K1, OR10Q1, OR10T2, OR10W1, OR10Z1, OR11H2, OR12D2, OR13A1, OR13C2, OR13C8, OR13F1, OR13J1, OR1L3, OR1L4, OR1Q1, OR2A1, OR2A2, OR2A4, OR2A42, OR2A7, OR2B3, OR2C1, OR2F1,
OR2G3, OR2H2, OR2L2, OR2L3, OR2M1P, OR2T33, OR2W1, OR3A2, OR3A3, OR4A5, OR4B1, OR4C13, OR4C3, OR4F4, OR4K1, OR4M2, OR4N4, OR51B2, OR51E2, OR51I2, OR51M1, OR51Q1, OR52A5, OR52B4, OR52N4,
OR52N5, OR56A1, OR56A3, OR56B1, OR5AS1, OR5B12, OR5B2, OR5B3, OR5H14, OR5H15, OR5M3, OR5M8, OR5T1, OR6A2, OR6C68, OR6S1, OR7C1, OR7D2, OR7G1, OR7G3, OR8H3, OR8U1, OR8U8, OR9K2, ORC4,
OSBPL11, OSBPL6, OSBPL8, OSBPL9, OSCP1, OSTC, OSTM1, OTOAP1, OTOF, OTOGL, OTOP2, OTUB2, OTX2, OVCH1, OVOL2, OXCT1, OXGR1, OXLD1, OXR1, OXSM, OXSR1, P2RX3, P2RX5, P2RX5-TAX1BP3, P2RY1,
P2RY12, P2RY13, P3H1, P3H2, P4HA1, P4HB, P4HTM, PA2G4P4, PABIR1, PABIR3, PABPC3, PABPC5, PACRGL, PACS2, PAF1, PAFAH1B2, PAG1, PAGE1, PAGR1, PAH, PAICS, PAIP1, PAIP2, PAK1, PAK3,
PAK5, PAK6, PALLD, PALM, PALM2AKAP2, PAM, PAM16, PANX3, PARD6A, PARD6G, PARM1, PARP10, PARP11, PARP15, PARP16, PARP8, PARP9, PART1, PARVA, PARVB, PARVG, PATE2, PATJ, PATZ1, PAWR,
PAX6, PAXX, PBX1, PBX3, PC, PCAT4, PCBD1, PCBD2, PCBP3, PCDH11X, PCDH11Y, PCDH15, PCDHA11, PCDHA2, PCDHA4, PCDHA6, PCDHA9, PCDHAC1, PCDHAC2, PCDHB10, PCDHB11, PCDHB12, PCDHB13, PCDHB17P, PCDHB5,
PCDHB7, PCDHGA12, PCDHGA2, PCDHGA6, PCDHGB7, PCDHGC3, PCK2, PCLO, PCNA, PCNA-AS1, PCNT, PCNX1, PCNX4, PCOTH, PCP2, PCP4, PCSK1, PCSK2, PCTP, PCYT1A, PDC, PDCD1, PDCD6, PDCD6IP, PDE11A,
PDE1A, PDE1C, PDE4B, PDE4D, PDE4DIP, PDE5A, PDE6A, PDE6G, PDE7A, PDE7B, PDHX, PDIA2, PDIA3, PDP1, PDPK1, PDS5A, PDZD7, PDZD8, PDZD9, PDZK1, PDZRN4, PEAK1, PECAM1, PEDS1, PEDS1-UBE2V1,
PEF1, PEG3, PELO, PEPD, PER1, PEX10, PEX11G, PEX2, PEX5, PFAS, PFKM, PFN3, PGAM5, PGAP2, PGAP4, PGBD3, PGBDF, PGBP, PGGT1B, PGK2, PGLS, PGM2, PGM3, PGM5, PGR,
PGRMC1, PGS1, PHACTR2, PHACTR3, PHETA1, PHF1, PHF12, PHF21A, PHF3, PHF5A, PHF6, PHF8, PHGDH, PHLDB1, PHLDB2, PHOSPHO1, PHOX2A, PHRF1, PI16, PIAS1, PIEZO2, PIGA, PIGF, PIGK, PIGP,
PIGT, PIH1D1, PIK3C2A, PIK3C2B, PIK3C2G, PIK3CA, PIK3CD-AS1, PIK3R1, PIK3R6, PIMREG, PINX1, PIP5K1C, PIP5K1P1, PIP5KL1, PIR, PIRT, PISD, PITPNA, PITPNB, PITRM1, PITX2, PIWIL2, PIWIL4, PJA1, PKD2L2,
PKDCC, PKIA, PKIB, PKN1, PKP4, PLA2G10, PLA2G4A, PLA2G4C, PLA2G6, PLA2G7, PLAAT3, PLAC8L1, PLAUR, PLCB2, PLCD3, PLCG2, PLCH1, PLCL2, PLCXD3, PLEKHA1, PLEKHA2, PLEKHA3, PLEKHA5, PLEKHA8, PLEKHB1,
PLEKHB2, PLEKHG2, PLEKHG4, PLEKHG4B, PLEKHG7, PLEKHH3, PLEKHS1, PLK4, PLN, PLPBP, PLPP5, PLPPR1, PLS1, PLS3, PLSCR1, PM20D2, PMCH, PMFBP1, PML, PMS1, PMS2, PMVK, PNCK, PNLIP, PNLIPRP1,
PNMA1, PNMA3, PNPLA1, PNPLA2, PNPLA4, PNPLA6, PNRC2, POC1A, POC1B, POC5, PODN, POF1B, POGLUT1, POLA2, POLB, POLE2, POLG, POLH, POLQ, POLR1H, POLR1HASP, POLR2A, POLR2D, POLR2K, POLR2M,
POLR3B, POLR3E, POLR3F, POLR3G, POLR3H, POM121L12, POM121L1P, POM121L4P, POM121L8P, POMT1, POMT2, PON2, POP4, POP5, POPDC1, POPDC3, POSTN, POU1F1, POU2AF2, POU4F3, POU5F1, POU5F1B, POU6F1, POU6F2, PPARD,
PPARG, PPARGC1A, PPARGC1B, PPBP, PPEF1, PPIAL4A, PPIAL4C, PPIAL4D, PPIAL4E, PPIAL4F, PPID, PPIE, PPIG, PPIH, PPIL3, PPIL4, PPIP5K2, PPM1A, PPM1D, PPM1K, PPP1CC, PPP1R12A, PPP1R12B, PPP1R12C, PPP1R15A,
PPP1R1C, PPP1R2, PPP1R35, PPP1R36, PPP1R3A, PPP2CA, PPP2CB, PPP2R1B, PPP2R2A, PPP2R2B, PPP2R2D, PPP2R3A, PPP2R3B, PPP2R5A, PPP2R5B, PPP2R5C, PPP3R1, PPP6R1, PPP6R3, PPWD1, PRAC1, PRAMEF11, PRAMEF22, PRAMEF4, PRAMEF5,
PRAMEF6, PRAMEF8, PRC1, PRDM10, PRDM13, PRDM15, PRDM2, PRDM5, PRDX4, PRDX5, PREB, PRELID1, PRELID2, PRELID3B, PREPL, PRG2, PRG4, PRH1, PRKAA1, PRKAB1, PRKAG2, PRKAR2A, PRKAR2B, PRKCZ, PRKD2,
PRKD3, PRKG2, PRKY, PRL, PRLHR, PRM2, PRMT1, PRMT2IP, PRMT5, PRNP, PROCA1, PRODH, PROM2, PROP1, PRORSD1P, PROSER1, PROSER2, PROZ, PRP4K, PRPF8, PRPS1L1, PRR14L, PRR19, PRR20A, PRR20B,
PRR20C, PRR20D, PRR20E, PRR27, PRR3, PRR30, PRR7, PRR9, PRRC2A, PRRC2B, PRRG1, PRRT2, PRRT3, PRSS16, PRSS2, PRSS3, PRSS35, PRSS3P2, PRSS48, PRSS55, PRSS8, PRTN3, PRX, PRXL2A, PSD,
PSD2, PSD3, PSEN1, PSENEN, PSG4, PSIP1, PSKH1, PSMA1, PSMA3, PSMB4, PSMB5, PSMB9, PSMC3, PSMC5, PSMD10, PSMD3, PSMD6, PSMG1, PSMG3, PSPC1, PSPH, PSTK, PTBP2, PTBP3, PTCD1,
PTDSS1, PTGDR, PTGER3, PTH1R, PTHLH, PTK2, PTK2B, PTN, PTOV1, PTP4A1, PTPA, PTPDC1, PTPN13, PTPN14, PTPN21, PTPN6, PTPRC, PTPRD, PTPRK, PTPRN, PTPRO, PTPRQ, PTPRR, PTPRS, PTRH1,
PUM2, PURB, PURG, PUS10, PUS7L, PVALB, PWP2, PWRN1, PWWP2B, PWWP3B, PXDC1, PXDN, PXDNL, PXK, PXMP4, PXYLP1, PYDC2, PYGM, PYGO1, PYHIN1, PYROXD1, PZP, QDPR, QRFP, QRFPR,
RAB11FIP3, RAB14, RAB17, RAB19, RAB23, RAB24, RAB2B, RAB31, RAB38, RAB39A, RAB39B, RAB3B, RAB3GAP1, RAB3GAP2, RAB40A, RAB40AL, RAB4B, RAB4B-EGLN2, RAB6C, RAB8B, RAD17, RAD21, RAD21L1, RAD23A, RAD50,
RAD51AP2, RAD51B, RAD51C, RAD52, RAET1E, RAF1, RAG2, RAI14, RALGPS2, RAMAC, RAMP3, RANBP3L, RAP1GAP, RAP1GAP2, RAPGEF2, RAPGEF6, RAPSN, RARA, RARB, RARG, RASA4CP, RASAL1, RASAL2, RASGRF1, RASGRP3,
RASSF8, RAVER2, RBBP4, RBBP6, RBBP8, RBBP8NL, RBBP9, RBFOX1, RBFOX2, RBL2, RBM11, RBM14, RBM14-RBM4, RBM15, RBM19, RBM25, RBM39, RBM44, RBM5, RBMX, RBMY3AP, RBP1, RC3H2, RCAN1, RCAN2,
RCAN3, RCE1, RD3, RDH13, REC8, REEP1, REEP6, REG1A, REG1CP, REG3G, RELA, RELB, RELT, REPIN1, REPS2, RERE, RERG, RERGL, RESF1, RET, RETREG1, RETREG3, REXO1, REXO1L1P, REXO1L2P,
REXO2, RFC3, RFC4, RFESD, RFFL, RFLNA, RFLNB, RFPL3, RFX1, RFX3, RFX4, RFXAP, RGL1, RGL2, RGMA, RGMB, RGPD1, RGPD3, RGPD4, RGPD5, RGS1, RGS10, RGS12, RGS13, RGS16,
RGS18, RGS21, RGS3, RGS4, RGS6, RHBDD3, RHEBL1, RHOBTB2, RHOBTB3, RHOT1, RHOT2, RHOXF2, RHOXF2B, RIBC1, RIC8A, RIC8B, RIMBP3, RIMBP3C, RIMS1, RIMS2, RING1, RIOK2, RIOX1, RIPK4, RIPOR1,
RIPPLY2, RIT1, RLN1, RLN3, RMDN2, RNASE13, RNASEK, RNF113B, RNF126P1, RNF128, RNF133, RNF135, RNF138, RNF138P1, RNF144A, RNF145, RNF148, RNF170, RNF175, RNF182, RNF185, RNF207, RNF208, RNF215, RNF24,
RNF38, RNF39, RNF4, RNF44, RNF6, RNF7, RNF8, RNLS, RNU5D-1, RNU5E-1, RO60, ROBO1, ROBO3, ROPN1, ROPN1B, RORB, RP1, RP1L1, RP9, RP9P, RPAIN, RPAP3, RPH3A, RPH3AL, RPL12,
RPL13, RPL13AP17, RPL17, RPL18, RPL22L1, RPL23AP53, RPL27, RPL31, RPL32, RPL34, RPL37, RPL39L, RPL3L, RPL8, RPLP1, RPLP2, RPP14, RPRD1A, RPS11, RPS13, RPS14, RPS15, RPS15A, RPS15AP10, RPS28,
RPS29, RPS3A, RPS6, RPS6KA3, RPS6KB1, RPS6KB2, RPTN, RPUSD3, RPUSD4, RRAD, RRAS2, RREB1, RRM2, RRM2B, RRN3, RRP1, RRP7BP, RRS1, RSAD2, RSBN1, RSKR, RSL24D1, RSPH1, RSPO4, RSRC1,
RSRP1, RTCA, RTCB, RTF1, RTKN, RTL6, RTN1, RTN4, RTP5, RTRAF, RUBCN, RUFY2, RUNX1T1, RUNX2, RUNX3, RUSC1, RUSC2, RUSF1, RUVBL2, RXFP2, RXRG, RXYLT1, S100A10, S100A12, S100A13,
S100G, S100P, S100PBP, S1PR2, S1PR3, SACK1A, SACK1B, SAFB, SAGE1, SALL4, SAMD13, SAMD3, SAMD4B, SAMD5, SAMD7, SAMM50, SAMSN1, SAP25, SARDH, SARS2, SART3, SAT1, SAT2, SATB1, SAXO2,
SAXO6, SC5D, SCAF11, SCAMP2, SCAPER, SCARA3, SCARNA27, SCARNA9, SCARNA9L, SCFD1, SCG2, SCG3, SCHIP1, SCIN, SCMH1, SCN1A, SCN2A, SCN4B, SCNN1B, SCO2, SCOC, SCP2, SCPEP1, SCRG1, SCRIB,
SCRN1, SCRT2, SCYL2, SCYL3, SDCBP, SDCBP2, SDR9C7, SDS, SEC14L1, SEC16B, SEC23A, SEC31A, SEC61A1, SEC61A2, SEC62, SECISBP2L, SEL1L, SELENOI, SELENOM, SELENOW, SEM1, SEMA3D, SEMA3E, SEMA3F, SEMA4F,
SEMA7A, SEMG1, SENP1, SENP2, SENP6, SENP8, SEPTIN4, SEPTIN5, SEPTIN8, SEPTIN9, SERF1A, SERF1B, SERF2, SERINC2, SERINC3, SERP1, SERPINA12, SERPINB3, SERPINB5, SERPINB9, SERPINE3, SERPINF1, SERPINI2, SESN1, SETD4,
SETD7, SETDB2, SEZ6, SEZ6L, SEZ6L2, SF1, SF3A2, SF3B3, SF3B6, SFRP4, SFTPA2, SFTPC, SFXN1, SGCD, SGCG, SGF29, SGIP1, SGK1, SGK2, SGMS2, SGO1, SGO2, SGTA, SH2B1, SH2D1B,
SH2D3C, SH2D4B, SH2D7, SH3BGR, SH3BGRL, SH3BP4, SH3BP5, SH3D19, SH3KBP1, SH3TC1, SHANK1, SHARPIN, SHBG, SHC3, SHCBP1, SHD, SHISA2, SHISA7, SHISAL1, SHKBP1, SHPK, SHROOM3, SIAE, SIAH3, SIGLEC12,
SIGLEC8, SIGLECL1, SIK1, SIK3, SINHCAF, SIPA1L2, SIRPB1, SIRPB2, SIRT4, SIRT6, SKA1, SKA2, SKIL, SLAIN1, SLAMF1, SLAMF6, SLAMF7, SLAMF8, SLC10A3, SLC10A7, SLC11A2, SLC12A3, SLC12A7, SLC12A8, SLC12A9,
SLC13A1, SLC15A1, SLC15A2, SLC15A3, SLC15A4, SLC16A1, SLC16A7, SLC17A6, SLC17A8, SLC19A4P, SLC1A1, SLC1A3, SLC1A4, SLC1A7, SLC22A10, SLC22A14, SLC22A25, SLC22A5, SLC22A7, SLC22A9, SLC23A2, SLC24A1, SLC24A3, SLC24A4, SLC25A2,
SLC25A20, SLC25A25, SLC25A26, SLC25A27, SLC25A33, SLC25A34, SLC25A36, SLC25A37, SLC25A40, SLC25A42, SLC25A5, SLC25A51P1, SLC26A10P, SLC27A5, SLC29A2, SLC29A3, SLC2A11, SLC2A8, SLC2A9, SLC30A8, SLC30A9, SLC31A1, SLC34A2, SLC34A3, SLC35A5,
SLC35F3, SLC35F6, SLC35G1, SLC36A1, SLC37A1, SLC38A4, SLC38A7, SLC39A11, SLC3A1, SLC3A2, SLC41A2, SLC43A2, SLC44A2, SLC44A3, SLC44A4, SLC45A3, SLC45A4, SLC47A2, SLC49A4, SLC4A10, SLC4A11, SLC4A1AP, SLC4A4, SLC4A7, SLC51B,
SLC5A10, SLC5A8, SLC5A9, SLC61A1, SLC66A2, SLC67A2, SLC6A1, SLC6A10P, SLC6A12, SLC6A14, SLC6A18, SLC6A3, SLC6A4, SLC6A8, SLC6A9, SLC7A11, SLC7A2, SLC7A3, SLC7A4, SLC7A8, SLC8A1, SLC9A4, SLC9A5, SLC9A8, SLC9B2,
SLC9C2, SLCO1A2, SLCO1B1, SLCO2B1, SLF1, SLFN11, SLFNL1, SLIT3, SLITRK1, SLITRK2, SLITRK4, SLITRK6, SLK, SLMO2-ATP5E, SLN, SLTM, SMAD1, SMAD4, SMAD7, SMAP2, SMARCA1, SMARCA5, SMARCAD1, SMCHD1, SMCO2,
SMDT1, SMIM10L2A, SMIM10L2B, SMIM15, SMIM19, SMIM3, SMN1, SMN2, SMO, SMPD2, SMPD3, SMR3A, SMR3B, SMUG1, SMYD1, SMYD2, SNAP47, SNAPIN, SNAR-F, SNAR-G1, SNAR-H, SNAR-I, SNCA, SNCAIP, SNHG12,
SNHG32, SNHG5, SNHG6, SNORA11C, SNORA12, SNORA20, SNORA26, SNORA2C, SNORA36B, SNORA46, SNORA55, SNORA5A, SNORA70, SNORA70E, SNORA70G, SNORA71E, SNORA74A, SNORA7A, SNORA80E, SNORC, SNORD103A, SNORD103B, SNORD103C, SNORD113-5, SNORD113-6,
SNORD114-1, SNORD114-10, SNORD114-22, SNORD114-8, SNORD114-9, SNORD115-11, SNORD115-17, SNORD115-18, SNORD115-19, SNORD115-29, SNORD115-36, SNORD115-41, SNORD115-43, SNORD115-44, SNORD115-45, SNORD115-5, SNORD115-6, SNORD116-11, SNORD116-16, SNORD116-21, SNORD116-23, SNORD116-25, SNORD116-26, SNORD116-27, SNORD116-8,
SNORD117, SNORD121A, SNORD123, SNORD126, SNORD15B, SNORD1A, SNORD23, SNORD34, SNORD44, SNORD58B, SNORD63, SNORD78, SNORD81, SNORD83A, SNORD88C, SNORD91B, SNORD95, SNORD96A, SNPH, SNRNP35, SNRPN, SNU13, SNURF, SNX11, SNX16,
SNX2, SNX20, SNX21, SNX25, SNX4, SNX5, SNX7, SOCS2, SOCS3, SOFU1, SORBS2, SOST, SOSTDC1, SOWAHA, SOX11, SOX2, SOX4, SOX5, SOX6, SOX9, SP100, SP4, SP8, SPACA7, SPACA9,
SPAG1, SPAG11A, SPAG11B, SPAG16, SPAG4, SPAG5, SPAG6, SPAG9, SPANXA1, SPANXB1, SPANXC, SPANXD, SPANXN2, SPARCL1, SPART, SPATA16, SPATA17, SPATA18, SPATA2, SPATA22, SPATA2L, SPATA31D3, SPATA31D4, SPATA31D5P, SPATA31E1,
SPATA31G1, SPATA32, SPATA33, SPATA45, SPATA6, SPATC1L, SPATS1, SPC24, SPDYC, SPECC1L, SPEN-AS1, SPG21, SPHK2, SPI1, SPIDR, SPIN2A, SPIN2B, SPIN4, SPINDOC, SPINK1, SPINK4, SPINK7, SPINK8, SPINK9, SPINT1,
SPIRE2, SPMIP2, SPMIP7, SPMIP8, SPMIP9, SPN, SPNS3, SPOCK1, SPOCK3, SPON2, SPOPL, SPP1, SPPL2B, SPRED2, SPRING1, SPRR2C, SPRR3, SPRY1, SPRY4, SPRYD4, SPTA1, SPTAN1, SPTBN1, SPTLC1, SPTLC2,
SQOR, SQSTM1, SRA1, SRCIN1, SRD5A1P1, SREBF1, SREK1, SRI, SRM, SRMS, SRP72, SRPK2, SRPK3, SRRM1, SRSF1, SRSF4, SRSF8, SRSF9, SRXN1, SRY, SS18L1, SSH2, SSMEM1, SSR3, SSU72,
SSUH2, SSX3, SSX5, ST13, ST20, ST3GAL4, ST3GAL5, ST6GAL1, ST6GALNAC5, ST7L, ST8SIA4, STAB2, STAC3, STAG3L1, STAG3L2, STAG3L3, STAG3L4, STAMBPL1, STAP1, STARD13, STARD3NL, STARD4, STARD7, STAT2, STAT3,
STEAP2, STK11, STK24, STK26, STK35, STK39, STK4, STK40, STKLD1, STMN2, STOM, STOML1, STOML3, STOX2, STPG2, STPG3, STRIP1, STRN, STT3A, STX11, STX12, STX18, STX19, STX2, STX4,
STX6, STXBP3, SUCNR1, SUCO, SUGT1, SULF1, SULF2, SULT1C4, SULT1E1, SULT4A1, SUMF1, SUMF2, SUMO4, SUN1, SUN2, SUN3, SUN5, SUOX, SURF4, SUV39H1, SUV39H2, SV2A, SVIP, SVOP, SVOPL,
SYAP1, SYBU, SYCE1L, SYCP2L, SYK, SYN1, SYNCRIP, SYNE1, SYNGR2, SYNJ1, SYNPO, SYNPO2, SYNPR, SYT1, SYT10, SYT12, SYT14, SYT4, SYTL2, SYTL4, SYTL5, SZT2, TAAR2, TAAR3P, TAB1,
TAB3, TACC1, TACR1, TAF10, TAF2, TAF4B, TAF5, TAF6, TAF7, TAF8, TAF9, TAF9B, TAFA1, TAFA4, TAFA5, TAGAP, TAGLN2, TAGLN3, TANC2, TANK, TAOK2, TAOK3, TAPBP, TAPT1, TARP,
TAS1R1, TAS1R3, TAS2R13, TAS2R16, TAS2R19, TAS2R20, TAS2R50, TAS2R60, TAS2R9, TASL, TASOR, TBC1D13, TBC1D14, TBC1D15, TBC1D2, TBC1D25, TBC1D26, TBC1D28, TBC1D29P, TBC1D32, TBC1D9, TBC1D9B, TBCE, TBL1X, TBL3,
TBR1, TBX22, TBXT, TCAP, TCEA1, TCEAL4, TCEAL7, TCEAL8, TCERG1, TCF19, TCF21, TCF7L1, TCF7L2, TCFL5, TCHH, TCL1B, TCN1, TCOF1, TCTN1, TCTN3, TDRD10, TDRD3, TDRD5, TDRD7, TDRD9,
TDRKH, TEAD1, TEAD2, TECPR1, TECRL, TECTB, TEDC2, TEDDM1, TEK, TEKT3, TEKT5, TEKTIP1, TENT5D, TEPSIN, TERC, TERT, TESPA1, TET1, TEX12, TEX14, TEX15, TEX28, TEX29, TEX35, TEX44,
TEX9, TFAP2B, TFAP2D, TFDP1, TFDP2, TFE3, TFEC, TFG, TFIP11, TFPI, TFRC, TGFB1, TGFBR3, TGFBRAP1, TGIF1, TGIF2LX, TGIF2LY, TGM1, TGOLN2, THADA, THAP3, THAP4, THAP8, THBS2, THEM4,
THEM6, THEMIS, THG1L, THOC1, THRA, THSD7A, THUMPD3, THY1, THYN1, TIAL1, TIAM1, TIAM2, TICAM1, TIFAB, TIGD2, TIMCC, TIMM10, TIMM22, TIMM23, TIMMDC1, TIMP1, TIPE3, TIPRL, TIRAP, TJAP1,
TJP2, TJP3, TK1, TK2, TKTL1, TLE2, TLE3, TLK1, TLL2, TLNRD1, TLR10, TLR4, TLR7, TLX1, TM2D2, TM4SF1, TM4SF18, TM4SF20, TM7SF2, TM9SF1, TM9SF4, TMA16, TMA7, TMBIM1, TMC1,
TMCC1, TMCO2, TMCO4, TMCO6, TMEM101, TMEM106A, TMEM106B, TMEM107, TMEM120B, TMEM121B, TMEM126B, TMEM128, TMEM134, TMEM141, TMEM143, TMEM145, TMEM147, TMEM14B, TMEM14EP, TMEM150C, TMEM154, TMEM156, TMEM168, TMEM17, TMEM175,
TMEM178A, TMEM179, TMEM182, TMEM184C, TMEM185B, TMEM187, TMEM198, TMEM207, TMEM212, TMEM215, TMEM216, TMEM222, TMEM232, TMEM244, TMEM245, TMEM250, TMEM252, TMEM253, TMEM259, TMEM26, TMEM260, TMEM270, TMEM33, TMEM38A, TMEM39A,
TMEM41A, TMEM42, TMEM54, TMEM61, TMEM64, TMEM81, TMEM86A, TMEM9, TMF1, TMIE, TMLHE, TMPRSS11A, TMPRSS11B, TMPRSS11BNL, TMPRSS11E, TMPRSS11F, TMPRSS15, TMPRSS5, TMSB15B, TMSB4X, TMSB4XP8, TMSB4Y, TMT1A, TMTC3, TMTC4,
TNF, TNFAIP1, TNFAIP2, TNFAIP3, TNFRSF10B, TNFRSF10C, TNFRSF11B, TNFRSF19, TNFRSF21, TNFRSF4, TNFRSF8, TNFSF12, TNFSF12-TNFSF13, TNFSF13, TNFSF13B, TNFSF15, TNFSF18, TNFSF4, TNIP1, TNIP2, TNIP3, TNNI1, TNNI2, TNNI3K, TNNT3,
TNP1, TNPO1, TNRC6A, TNS3, TNXB, TOB2, TOLLIP, TOM1L1, TOM1L2, TOMM6, TOP1, TOP2B, TOR1AIP2, TOX2, TOX3, TP53, TP53BP1, TP53INP2, TP53TG1, TP53TG3, TP53TG3B, TP53TG5, TPD52L2, TPH2, TPK1,
TPPP2, TPRN, TPST1, TPST2, TPT1, TPTE2, TPTE2P3, TPX2, TRA2A, TRA2B, TRABD2A, TRAP1, TRAPPC1, TRAPPC2, TRAPPC3L, TRAPPC8, TREML5P, TRIM10, TRIM15, TRIM21, TRIM25, TRIM26, TRIM28, TRIM34, TRIM35,
TRIM36, TRIM40, TRIM42, TRIM43B, TRIM45, TRIM46, TRIM5, TRIM51, TRIM55, TRIM56, TRIM66, TRIM71, TRIM78P, TRIML2, TRIP11, TRIQK, TRIT1, TRMO, TRMT10B, TRMT6, TRMT61B, TRMT9B, TROAP, TRPC4AP, TRPM1,
TRPM6, TRPM8, TRPV1, TRPV2, TSACC, TSC22D2, TSC22D4, TSHB, TSHR, TSIX, TSKU, TSLIG2, TSPAN1, TSPAN11, TSPAN13, TSPAN31, TSPAN8, TSPAN9, TSPYL6, TSR2, TSTD1, TTC1, TTC16, TTC24, TTC3,
TTC39B, TTC39C, TTC9C, TTLL10, TTLL13, TTN, TTTY14, TTTY18, TTTY19, TTTY1B, TTTY23, TTTY23B, TTTY3, TTTY3B, TTTY9A, TTTY9B, TUB, TUBA1A, TUBA1B, TUBAL3, TUBB1, TUBB2A, TUBB2B, TUBB4A, TUBGCP3,
TUFM, TULP1, TUSC7, TXLNG, TXLNGY, TXNDC2, TXNDC5, TXNDC8, TXNL1, TXNL4B, TXNRD1, TYRO3, TYRP1, U2SURP, UAP1L1, UBA7, UBALD1, UBAP2, UBAP2L, UBASH3A, UBB, UBC, UBD, UBE2A, UBE2D3,
UBE2D4, UBE2DNL, UBE2G2, UBE2H, UBE2L3, UBE2NL, UBE2V1, UBE3A, UBL3, UBL4A, UBL4B, UBLCP1, UBN1, UBP1, UBQLN2, UBQLN3, UBTD2, UBXN6, UBXN8, UCHL3, UCP2, UFM1, UFSP2, UGCG, UGP2,
UGT1A1, UGT1A10, UGT1A4, UGT1A6, UGT2A1, UGT2B10, UGT2B11, UGT2B28, UGT2B4, UGT2B7, UGT8, UHMK1, UHRF2, UIMC1, ULBP3, UNC13A, UNC79, UOX, UPF2, UPK2, UPP1, UPRT, UQCC2, UQCC3, UQCR11,
UQCRB, UQCRC1, URGCP, URM1, UROS, USF2, USH1C, USH1G, USHBP1, USP13, USP20, USP29, USP3, USP36, USP37, USP45, USP47, USP53, USP8, USP9X, USP9Y, UTP15, UTY, UXT, VAMP5,
VANGL1, VAPB, VARS1, VASH1, VASP, VAV3, VCAM1, VCF2, VCP, VCPIP1, VCPKMT, VCX, VCX3B, VDAC1, VDAC3, VEGFC, VEGFD, VGLL2, VGLL4, VIL1, VIP, VMA12, VMA21, VN1R1, VN1R10P,
VN1R2, VPREB3, VPS13B, VPS13C, VPS13D, VPS16, VPS33A, VPS33B, VPS36, VPS37A, VPS37B, VPS45, VPS4B, VPS52, VPS53, VPS54, VPS9D1, VRTN, VSIR, VSNL1, VSTM2A, VTRNA1-3, VWA2, VWA3A, VWA5B1,
VWA5B2, WASF3, WASH5P, WASH7P, WASHC1, WASHC2A, WASHC3, WASHC5, WASL, WBP2, WBP4, WDCP, WDFY1, WDR12, WDR24, WDR3, WDR31, WDR33, WDR38, WDR45B, WDR47, WDR49, WDR55, WDR6, WDR72,
WDR75, WDR82, WDR87, WDR90, WDR93, WDSUB1, WDTC1, WFDC10A, WFDC10B, WFDC11, WFDC12, WFDC3, WFDC5, WHAMMP3, WHR1, WIPF2, WIPF3, WIPI2, WNK4, WNT1, WNT10A, WNT16, WNT2, WNT3A, WNT4,
WNT7A, WNT9A, WRNIP1, WSB1, WWC3, WWP2, WWTR1, XCL1, XCL2, XCR1, XIAP, XIRP2, XIST, XKR3, XKR6, XKRY, XKRYP7, XPNPEP3, XPO1, XPO6, XRCC1, XRCC2, XRN1, XRN2, XXYLT1,
XYLT2, YAE1, YAF2, YBEY, YDJC, YEATS2, YIF1B, YIPF5, YIPF7, YJU2, YKT6, YLPM1, YME1L1, YPEL3, YTHDC1, YTHDC2, YTHDF3, YWHAH, YWHAH-AS1, YWHAZ, YY1, YY1AP1, YY2, ZAN, ZAP70,
ZBBX, ZBED6, ZBTB1, ZBTB10, ZBTB11, ZBTB17, ZBTB20, ZBTB21, ZBTB22, ZBTB33, ZBTB34, ZBTB37, ZBTB40, ZC2HC1B, ZC3H10, ZC3H12A, ZC3H12B, ZC3H15, ZC3H18, ZC3H3, ZC3H4, ZC3H8, ZCCHC7, ZCWPW1, ZDHHC15,
ZDHHC17, ZDHHC19, ZDHHC2, ZDHHC7, ZDHHC9, ZFAND5, ZFAS1, ZFP36L1, ZFP57, ZFP82, ZFP90, ZFP92, ZFR2, ZFX, ZFY, ZFYVE1, ZFYVE16, ZFYVE26, ZG16, ZG16B, ZIK1, ZIM2, ZKSCAN2, ZKSCAN7, ZKSCAN8P1,
ZMIZ1, ZMYM3, ZMYM5, ZMYM6, ZMYND11, ZMYND15, ZNF10, ZNF107, ZNF112, ZNF121, ZNF143, ZNF154, ZNF155, ZNF157, ZNF16, ZNF175, ZNF177, ZNF180, ZNF182, ZNF185, ZNF200, ZNF204P, ZNF211, ZNF213, ZNF221,
ZNF222, ZNF226, ZNF229, ZNF23, ZNF230, ZNF239, ZNF24, ZNF251, ZNF266, ZNF274, ZNF280B, ZNF280D, ZNF285, ZNF304, ZNF311, ZNF317, ZNF32, ZNF331, ZNF335, ZNF337, ZNF33A, ZNF33B, ZNF34, ZNF347, ZNF35,
ZNF354B, ZNF365, ZNF37A, ZNF385A, ZNF385B, ZNF385D, ZNF391, ZNF396, ZNF398, ZNF407, ZNF410, ZNF416, ZNF429, ZNF430, ZNF432, ZNF436, ZNF438, ZNF441, ZNF442, ZNF460, ZNF461, ZNF462, ZNF468, ZNF473, ZNF483,
ZNF484, ZNF485, ZNF491, ZNF497, ZNF500, ZNF501, ZNF507, ZNF511, ZNF514, ZNF525, ZNF526, ZNF532, ZNF536, ZNF543, ZNF547, ZNF555, ZNF557, ZNF561, ZNF57, ZNF571, ZNF572, ZNF576, ZNF583, ZNF584, ZNF586,
ZNF592, ZNF593, ZNF600, ZNF607, ZNF611, ZNF613, ZNF614, ZNF624, ZNF629, ZNF630, ZNF638, ZNF644, ZNF648, ZNF652, ZNF654, ZNF655, ZNF658B, ZNF660, ZNF662, ZNF668, ZNF669, ZNF670, ZNF670-ZNF695, ZNF674, ZNF675,
ZNF679, ZNF680, ZNF681, ZNF683, ZNF688, ZNF692, ZNF700, ZNF701, ZNF704, ZNF710, ZNF713, ZNF76, ZNF765, ZNF766, ZNF77, ZNF772, ZNF774, ZNF776, ZNF777, ZNF778, ZNF780A, ZNF780B, ZNF788P, ZNF789, ZNF791,
ZNF793, ZNF804B, ZNF808, ZNF823, ZNF829, ZNF83, ZNF831, ZNF84, ZNF844, ZNF845, ZNF860, ZNF865, ZNF875, ZNF879, ZNF890P, ZNF90, ZNF92, ZNF93, ZNF98, ZNG1C, ZNG1F, ZNHIT6, ZNRD2, ZNRF2, ZP4,
ZSCAN1, ZSCAN12, ZSCAN16, ZSCAN18, ZSCAN26, ZSCAN31, ZSCAN5A, ZSCAN9, ZSWIM8, ZW10, ZYG11A, ZZEF1
